PIM2 (Homo sapiens): relations recorded in curated interaction databases

PIM2 interacts with ATXN1 (IntAct/BioGRID/HPRD) [PMID 16713569, 32814053]; BAD (BioGRID/HPRD) [PMID 12954615]; CDC37 (IntAct/BioGRID) [PMID 32707033]; CENATAC (IntAct/BioGRID) [PMID 26496610]; CLK4 (IntAct/BioGRID) [PMID 26496610]; CUTC (BioGRID/HPRD) [PMID 16189514]; DAPK1 (IntAct/BioGRID) [PMID 29513927]; DEPTOR (BioGRID) [PMID 35216969]; FBH1 (IntAct/HPRD) [PMID 16169070]; FBP1 (BioGRID) [PMID 32754266]; FBXO7 (BioGRID) [PMID 27503909]; GPKOW (IntAct/BioGRID) [PMID 26496610]; GSK3B (IntAct/BioGRID) [PMID 21900206]; H2AC20 (IntAct/BioGRID) [PMID 32707033]; H2AZ1 (IntAct/BioGRID) [PMID 32707033]; HNRNPH3 (IntAct/BioGRID/HPRD) [PMID 16169070]; HSF1 (BioGRID) [PMID 31409638]; HSP90AA1 (IntAct/BioGRID) [PMID 22939624, 32707033]; HSP90AB1 (IntAct) [PMID 22939624]; IKBKG (IntAct/BioGRID) [PMID 20098747]; MDM2 (IntAct) [PMID 19166854]; NDUFB8 (IntAct/BioGRID/HPRD) [PMID 16169070]; NUP98 (IntAct/BioGRID) [PMID 26496610]; PPIL2 (IntAct/BioGRID) [PMID 26496610]; PRCC (IntAct/BioGRID) [PMID 26496610].
PIM2 interacts with PTOV1 (HPRD) [PMID 16169070]; RPL21 (IntAct/HPRD) [PMID 16169070]; SOCS1 (BioGRID/HPRD) [PMID 11854514, 29991678]; SUB1 (IntAct/BioGRID) [PMID 32707033]; TAF1 (BIND) [PMID 12808131]; TIMM13 (IntAct/BioGRID) [PMID 26496610]; TNNI3K (IntAct/BioGRID) [PMID 32707033]; TOE1 (IntAct/BioGRID) [PMID 26496610]; TRIM14 (BioGRID) [PMID 29053956]; UBA1 (HPRD) [PMID 16169070]; USP28 (BioGRID) [PMID 35326457]; ZNF821 (IntAct/BioGRID) [PMID 25416956].